Set: fbxo15
Species: Homo sapiens
Database: Harmonizome dataset GeneRIF Biological Term Annotations
Description: F-box protein 15. Members of the F-box protein family, such as FBXO15, are characterized by an approximately 40-amino acid F-box motif. SCF complexes, formed by SKP1 (MIM 601434), cullin (see CUL1; MIM 603134), and F-box proteins, act as protein-ubiquitin ligases. F-box proteins interact with SKP1 through the F box, and they interact with ubiquitination targets through other protein interaction domains (Jin et al., 2004 [PubMed 15520277]).[supplied by OMIM, Mar 2008] (NCBI Entrez Gene Database, 201456)
Set type: biological term
Association: gene-biological term associations from literature-supported statements describing functions of genes
Measurement: association by literature curation

Genes (3):
- ABCB1 (ATP binding cassette subfamily B member 1)
- CDC34 (cell division cycle 34, ubiquitin conjugating enzyme)
- FBXO15 (F-box protein 15)
